Disease: retinal artery occlusion
Species: Homo sapiens
Database: Alliance of Genome Resources disease annotations
Description: Sudden ISCHEMIA in the RETINA due to blocked blood flow through the CENTRAL RETINAL ARTERY or its branches leading to sudden complete or partial loss of vision, respectively, in the eye.
Identifier: DOID:8483
Synonyms: Retinal Artery Occlusions
Parent terms: is a retinal vascular occlusion; is a Arterial Occlusive Diseases
Evidence codes: IAGP association of genotype and phenotype; IEP expression pattern

Associated genes (3):
- IL6 (interleukin 6): implicated, IAGP PMID:15604420
- LPA (lipoprotein(a)): marker, IEP PMID:9736419
- IL10 (interleukin 10): implicated, IAGP PMID:17438520

Shown not to apply (1):
- F5 (coagulation factor V): not implicated, IAGP PMID:12928685
